PCBP1 (Homo sapiens): relations recorded in MSigDB transcription factor motif sets

PCBP1 controls expression of ABAT; ABCA7; ABCD2; ACACA; ACTL6A; ADAMTSL1; ADCY10; ADNP2; AFAP1; AFF3; AGFG2; AMELY; ANKRD49; ARID4A; ASB7; ASPM; ATF6B; ATOH1; ATP2A2; BAHD1; BRD2; BRINP3; BRWD1; C12orf57; CADM1.
PCBP1 controls expression of CALD1; CALM2; CCNG2; CD68; CDCA3; CDH1; CDH10; CDH6; CDH9; CDV3; CKS2; CLRN1; CLTA; CNOT3; CNTD1; CNTN2; COA3; COL1A1; CRYL1; CYP24A1; DBI; DCAF11; DDC; DDIAS; DDX4.
PCBP1 controls expression of DGKZ; DHCR24; DLEU1; DLEU2; DLG3; DLGAP5; DLX3; DNAJB11; DNAJC12; DNAJC4; DND1; DTL; DUSP6; EBF2; EHF; ELAVL3; ELAVL4; ELK1; ELP6; ENAM; ERF; ERG28; ERO1B; ESRRB; ETAA1.
PCBP1 controls expression of FAR1; FBXO24; FDPS; FGF20; FGF7; FIZ1; FLII; FLRT3; FOXN3; GART; GATM; GGNBP2; GNB2; GPC3; GRHL3; GRIA3; H2AC1; H2BC1; H3-3B; HBA1; HBA2; HES1; HK2; HNRNPL; HNRNPR.
PCBP1 controls expression of HOXA10; HOXA2; HOXD10; HSCB; HSD17B12; HYCC2; ICAM4; ICAM5; ILF2; IRS1; ISL1; JARID2; KCNT2; KLF1; KLHL4; KTN1; LARP1; LDB2; LETM2; LINS1; LMO3; LPCAT3; LRCH4; LRP2BP; LRP8.
PCBP1 controls expression of MACROD2; MAP3K13; MAZ; MEIS1; MEX3B; MIEF2; MORN4; MRE11; MROH7; MRPS18B; MYOCD; NDUFB3; NEK2; NFATC4; NFYA; NID2; NIPBL; NKX6-2; NRGN; NRL; NT5DC2; OARD1; ODAD3; OLFML3; OLIG2.
PCBP1 controls expression of ORC4; OTX2; PAMR1; PANK1; PAX1; PCF11; PCNA; PCP4; PDZD7; PNRC1; PNRC2; POLA1; POU3F3; PPM1B; PPP1R10; PPP1R1B; PPP2R2B; PRCP; PRDM10; PRKCSH; PRKCZ; PRR11; PTCHD4; PTMA; RAB34.
PCBP1 controls expression of RAB39A; RAD51B; RAD9B; RBM3; RBM4; RGN; RGS8; RHOQ; RP2; SANBR; SDS; SELENOK; SEPTIN4; SERTAD1; SESN2; SF1; SFRP1; SHC3; SIX1; SKA2; SLC17A6; SLC25A10; SLC25A13; SLC25A25; SLC25A35.
PCBP1 controls expression of SLC25A4; SLC26A9; SLC9C2; SLIT3; SMAD2; SMAD6; SNCA; SNX20; SON; SORBS2; SORT1; SOST; SOX14; SP1; SP2; SPATA20; SPRY2; SSBP3; STAMBP; STARD13; SYCP3; TAF15; TDO2; TGFB3; THG1L.
PCBP1 controls expression of TLE1; TMCC1; TMEM160; TOM1; TP63; TPCN2; TSC22D3; TUG1; UBB; UBE2C; UBXN11; UGP2; USP1; USP21; UTP18; UVRAG; VCP; VPS29; WASF2; WNT3; WNT8B; XPO1; ZBTB10; ZDHHC5; ZEB2.
PCBP1 controls expression of ZFP91; ZMYM2; ZMYM5; ZNF362; ZNF385A; ZNF524; ZNF644; ZSCAN2.
PCBP1 has its expression controlled by CEBPD; ELK1; FOXA1; GABPA; GABPB2; HNF1A; HNF4A; IRF7; LEF1; TEAD1; TEF; ZHX2.